Organism: Bos taurus
Source: Gene Ontology annotations
Aspect: biological process
Evidence codes: IEA electronic annotation; ISS sequence or structural similarity

Genes annotated directly (2):
- CCDC69 (coiled-coil domain containing 69): involved in, ISS; IEA
- LZTS2 (leucine zipper tumor suppressor 2): involved in, IEA

Further genes annotated to more specific terms (4):
RACGAP1 AURKB MAP10 KIF4A

GO term: spindle midzone assembly
The cell cycle process in which aggregation, arrangement and bonding together of a set of components to form the spindle midzone. The spindle midzone is the area in the center of the spindle where the spindle microtubules from opposite poles overlap.
Identifier: GO:0051255
Synonyms: spindle midzone biogenesis; spindle midzone biosynthesis; spindle midzone formation
Parent terms: is a microtubule-based process; is a cell cycle process; is a cellular component assembly; part of spindle assembly
Child terms with annotated genes: mitotic spindle midzone assembly (4)
